# SOX8 (SRY-box transcription factor 8)

Organism: Homo sapiens
Source: ChEA3 tissue library, upper GI
Content: genes co-expressed with the factor in samples of this tissue

Co-expressed genes (300):
SLAMF6, AC008074.1, RP11-365O16.5, CLEC4D, SCB-64M4.1, IPO7P2, RPL23AP38, RPL23AP75, GABRG2, KIF26B, RP11-368M16.6, CAND2, HSD17B7, PCDHAC2, BCLAF1P2, KB-1907C4.2, AC009237.11, CTD-2108O9.4, SNRPCP11, SNRPCP10, RP11-297L17.6, HOXD4, TNF, PPIAP23, RP11-429P3.2,
KIT, RP5-1136G2.1, FLOT1, RP11-136C24.1, AC009965.1, AP000620.1, ZNF735, RPL9P5, RP1-308E4.1, TUBB3P1, SPDYE20P, ASPRV1, H2AZP4, PTP4A3, SNRPGP8, HCRTR2, RPS12P24, RP1-140J1.4, PRKCQ, PLPPR5, RPL34P21, RP11-548K12.2, BCHE, BBS12, KB-1683C8.1,
SCN4B, RP11-101O6.2, AF186192.5, DUSP11, RPL5P35, RNASE1, GAGE12E, CTD-2248H3.1, CD300LB, THPO, DPP10, RPL13P2, CTC-563A5.4, RP1-182O16.1, RP11-380G5.3, CH25H, RPL35P3, GRP, LRFN2, THSD7A, RP11-467M13.3, FAM169BP, ADGRG5, SETP2, SETP6,
BNIP3P33, RP11-267J23.4, HHEX, AP000662.9, CCDC22, PLIN1, RP11-408E1.1, CH17-13I23.1, TPBG, EFHC2, EEF1A1P25, MRPS36P1, TMSB10P1, ARHGEF33, PARP4P2, MAP2K5, PRR32, BTBD18, RP11-309L24.6, FTOP1, FPR1, RPL21P44, OR8B1P, SSBP4, XCL1,
SMIM45, PNLDC1, CCR5, AC013429.4, RP11-157G21.2, FFAR1, ALG5, TMPOP2, PTMAP3, RP11-446P9.1, STXBP1, FOLR2, MTND2P29, MTMR7, LTC4S, CDKN2D, RP11-651P23.2, CHRNA3, RPL12P20, LEO1, ZSCAN31, NAP1L5, NGRN, RCSD1, PLD4,
CHST8, CIPC, BANK1, RAB6B, NKAIN2, TFEC, NOP56P3, DRD2, MZF1, HMGB1P24, RP11-829H16.2, TMA7, ETV1, LYVE1, TRPT1, TMSB4X, IL4I1, CAMKV, PRDM9, HSPA8P14, TMEM74, GDNF, RPL12P1, ANKRD31, ACSBG2,
RPSAP73, HPGDS, LPAR6, CTD-2206N4.4, GNAO1, KCND1, IL12RB2, WFIKKN1, DDX10P1, RP11-589M4.4, ZNF184, BEX5, ATP6V0B, GRAPL, RP1-6P5.2, SLC7A14, GPR171, RP11-157K17.5, SLITRK3, RP11-446E24.4, DDIT4, FXYD6, RP11-763B22.11, DPYSL5, RPL29P7,
WASF3, COX4I2, CHRNB4, ANKRD26P2, CEACAM8, ZBTB34, AL691477.1, UXT, OR5AO1P, KCNH5, GAL3ST4, CTD-2290C23.2, ABHD17AP5, RP11-57C13.5, PDC, C1orf50, RP11-566K19.8, RP11-541M12.3, PRSS50, ACTR3BP3, CFAP77, RFTN1, CPLX4, PPIAP22, CYTH4,
GPR183, PLPPR1, BCKDK, ADAMTS18, GAB4, OTUD4P1, TCL1A, STAC, SEC22A, GFRA1, RUNDC3B, LINGO3, POM121L9P, TAL2, RP4-595K12.2, ST13P11, WDFY4, RP3-522P13.1, TCEA1P4, ISOC1, TMEM201, NACAD, OXGR1, SIGLEC7, CD1D,
AKR1C4, MAGEH1, AL049794.1, RGS7BP, NDUFAB1, KLHDC7B, P4HA1, HEY1, ING2, HTRA3, ABCD2, RPL5P26, HLA-DPB2, ANKRD55, FMNL3, NXF1, VSIG4, LINC00265-2P, GMFG, TAFA5, SSTR3, TLR1, LYSMD1, MICOS10, TBCB,
DOK6, TMEM106A, MCRIP1, TIGD7, CCDC178, DUSP1, SEC62, EIF1B, RP5-1052I5.2, DNAJC6, PPIAP28, LARP7P4, MTND1P32, VMO1, AACSP1, RP13-228J13.5, ARHGAP25, DLX6, C18orf32, KIF17, ATP5MGP2, RP11-2H8.4, RP11-393N4.2, BBLN, CRABP1,
KNCN, CTD-2179L22.1, P2RY14, HMGB1P12, GAPDHP73, PTGS2, MTND4P34, KLHL4, TMEM59L, HOXD3, VAMP2, SLC24A3, ZNF574, MARK4, RP11-204K16.1, RPSAP40, MYL3, AC009336.19, CTD-2384B9.1, NDUFA3, RP11-409K15.1, MFSD8, HNRNPA3P9, CWC25, IQGAP2
